Organism: Mus musculus
Source: Gene Ontology annotations
Aspect: biological process
Evidence codes: IEA electronic annotation

Genes annotated directly (3):
- Lum (lumican): involved in, IEA
- Cyp1a1 (cytochrome P450, family 1, subfamily a, polypeptide 1): involved in, IEA
- Hes1 (hes family bHLH transcription factor 1): involved in, IEA

GO term: response to Aroclor 1254
Any process that results in a change in state or activity of a cell or an organism (in terms of movement, secretion, enzyme production, gene expression, etc.) as a result of an Aroclor 1254 stimulus.
Identifier: GO:1904010
Parent terms: is a response to chemical
